Organism: Schizosaccharomyces pombe
Source: PomBase single-locus phenotype annotations

Genes whose perturbation gives this phenotype (2):
- clc1 (clathrin light chain Clc1): clc1-132 (unknown, Not assayed or wild type, cell growth assay) PMID:26749213
- zas1 (transcription regulator Zas1): zas1-cdeltaZF (other, Not assayed or wild type, cell growth assay) PMID:29735745

Phenotype: decreased extent of cell population growth
A cellular process phenotype in which cell growth in a cell population occurs to a lower extent than normal, i.e. the population stops growing earlier than normal.
Identifier: FYPO:0001235
Synonyms: reduced extent of cell population growth
Parent terms: is a decreased cell population growth
